Organism: Mus musculus
Source: MSigDB 2026.2.Mm, GO biological process

Members (6):
- Daxx (Fas death domain-associated protein)
- Ets1 (Ets proto-oncogene 1, transcription factor)
- Habp4 (hyaluronic acid binding protein 4)
- Pml (promyelocytic leukemia)
- Serbp1 (serpine1 mRNA binding protein 1)
- Sumo1 (small ubiquitin-like modifier 1)

Gene list: GOBP_PML_BODY_ORGANIZATION
PML body organization
Exact source: GO:0030578
